pharyngeal arch
Danio rerio, FishEnrichr library Anatomy GeneRIF

Set type: genes linked to the term through PubMed papers that mention both

Genes (28):
tbx1, ptk2ab, atp2b1a, dyrk1b, pax1b, itga8, wnt11, pak2a, fgf8a, cdh2, 192346, fras1, wnt4, nkx2-5, ephb4a, ctnnb1, prdm1a, gcm2, jupa, alcama, foxi1, sp7, shha, fgfrl1a, fgfrl1b,
vgll2a, cyp26b1, l1camb
